# tolerance induction to lipopolysaccharide

Organism: Xenopus laevis
Source: Gene Ontology annotations
Aspect: biological process
Evidence codes: IEA electronic annotation

Tolerance induction directed at lipopolysaccharide antigens.

Genes annotated directly (2):
- acod1.L (aconitate decarboxylase 1 L homeolog): acts upstream of or within, IEA
- acod1lb.L (aconitate decarboxylase 1 like gene b L homeolog): acts upstream of or within, IEA

Identifier: GO:0072573
Synonyms: tolerance induction to LPS
Parent terms: is a tolerance induction; is a negative regulation of lipopolysaccharide-mediated signaling pathway; part of cellular response to lipopolysaccharide
